ZNF688 (zinc finger protein 688)
Homo sapiens, ChEA3 tissue library, lung

Content: genes co-expressed with the factor in samples of this tissue

Co-expressed genes (300):
MSX1, CRB1, RP5-928E24.4, FAM110D, TBR1, CTD-2062F14.2, AICDA, OR8B5P, ADAMTS18, NOVA1, ADRB1, SLITRK2, RIPPLY3, CELF5, FOXB1, ARK2C, GAN, RP1-296G17.3, IFNL3P1, HS3ST3B1, RPS2P45, IBA57, POM121L9P, STAR, ALG14,
SYCP3, RP11-329N22.2, KB-1980E6.2, KLF15, RP11-638L3.4, RASA4B, GRIA4, RP11-350G24.2, AC004386.4, AC008686.1, RP11-628J14.1, ADPRHL1, BCL10, OPRK1, SLC25A48, ERLIN2, AFMID, GCM1, ZNF284, FIS1, PPIAL4G, TMPRSS11B, AC092638.2, GDF7, MIR9-1HG,
RND2, SYT12, RPS6P21, NTNG2, DSTNP1, CDKL1, DNAJB5P1, CCNDBP1, MOBP, ZNF66, ATP8A2, RBBP8P1, ANKRD34A, PCBD2, UBE3D, ABC7-42418200C9.1, AC083899.1, AC074141.3, MICA, LMOD2, ZNF285, SFI1, FAM76A, IL1RAPL1, RP11-350E12.5,
FOXI2, PSD4, AC002429.5, LILRA5, SIX3, NIFKP4, SCLY, HINT3, ASGR1, AC004019.10, TCEANC, RPS3AP46, TMEM41A, OR7E148P, TEDDM1, ZNF492, TRMT9B, FANCD2, PAK5, FKBP9P1, MAPKBP1, CICP27, CCL16, RPS6KA6, CFAP251,
UCN3, EMX2, RPL6P21, CSF2RA, TLCD2, USP27X, RPLP0P2, RP5-964H19.2, RP11-252A24.2, PEAK3, DCAKD, FUT2, ZNF414, CRIPT, DMRTB1, MAFA, CPEB1, AFF2, GOLGA2P6, ZNF705D, DUTP4, RP11-558F24.2, AC115115.4, OR4K5, MEP1AP4,
CBX1P5, SLC25A5P9, CST8, KLF8P1, IGKV3OR22-2, RP11-51E20.1, AC110754.3, IRGC, EPO, KYNUP3, SLC5A5, SLC4A1, RP11-959F10.5, AC140725.8, RP11-333E13.4, RP11-503N18.5, LCE1B, LMX1A, RPL29P2, RP1-131F15.2, ZNF286B, ACTG1P16, SLC29A4P1, STRN3, LYPD4,
GPLD1, BOD1L2, LGI1, BLTP3A, MTND5P28, AC006987.6, AQR, RP11-123C21.2, GAD2, SENP2, SERPINE3, PPIL6, AC013470.8, SCYL3, POU5F1P5, CENPUP2, ADCYAP1R1, RPL23AP22, FAM197Y9, RP11-527L4.9, MAS1, BROX, TECTB, PCDHGB6, GPR35,
ARIH1, APOOL, SLC26A4, CTC-479C5.12, ANKS4B, AF165138.7, AMER3, SPMIP5, MYH7B, CH507-42P11.1, EBF1, ETV3, OSTM1, EXOSC6, BAG4, CDH4, CCDC170, PSG2, SKIDA1, ST8SIA1, SCRG1, SGPL1, CELF4, DAW1, MTHFD2P1,
NOVA2, RHD, LCNL1, GJA1P1, SIAE, TMEM107, UBTFL11, SERAC1, KRTAP4-16, GDPGP1, PXYLP1, HNF1B, ICA1L, KCNMB4, MDGA2, PROSER3, DLX6, PPARA, ZNF3, ANKRD62, TTI2, RP1-34L19.1, TEX2, NRBF2P4, RAB12,
HAUS2, CACNG3, NPFFR1, IPO8P1, SRGAP2B, DPP6, RP11-722G7.1, FOXP2, TCEANC2, HS3ST4, AP3B2, MAPK9, AC002310.17, MSI1, DPPA4, TERF2, JAKMIP2, PRR9, FAM180B, PTCH2, GXYLT2, RNF150, BPNT1, C2orf68, CCNC,
NKAP, TSPAN10, PMEL, ZNF578, IPO5P1, RP11-324H7.1, AGBL2, GON4L, KDM3B, SCUBE1, SLITRK4, REXO1L6P, PAX2, GOLGA8S, C5orf63, SUMO2P17, LRRC63, SLC15A1, SPRR2E, SLC30A7, AKIP1, PPIAP19, HTATSF1P1, RBMY2FP, ANKRD20A7P,
KIF3B, NT5DC3, PDLIM2, SALL4, SLC48A1, XYLT2, NDUFB1, CDH13, GTF2IRD2, CHRD, DPF1, LRAT, TAF1D, EMCN, GNPTAB, HNF4A, AC007040.11, ABHD17AP6, SUZ12P1, MS4A10, AC098614.2, SLC16A10, CNGB1, LRRC2, AC091493.1
